HK1
Homo sapiens, miEAA, NPInter mature

microRNAs (47):
hsa-miR-514a-3p hsa-miR-602 hsa-miR-520h hsa-miR-23b-3p hsa-miR-194-3p hsa-miR-1275 hsa-miR-615-3p hsa-miR-10b-3p hsa-miR-586 hsa-miR-659-3p hsa-miR-1207-3p hsa-miR-520g-3p hsa-miR-524-3p hsa-miR-4284 hsa-miR-330-3p hsa-miR-33b-3p hsa-miR-218-1-3p hsa-miR-527 hsa-miR-424-3p hsa-miR-3117-3p hsa-miR-3186-3p hsa-miR-514b-3p hsa-miR-32-3p hsa-miR-3134 hsa-miR-509-3p
hsa-miR-150-3p hsa-miR-561-3p hsa-miR-3144-3p hsa-miR-1256 hsa-miR-3169 hsa-miR-551b-3p hsa-miR-520d-3p hsa-miR-93-3p hsa-miR-145-3p hsa-miR-92a-1-5p hsa-miR-518a-3p hsa-miR-656-3p hsa-miR-26a-2-3p hsa-miR-33a-3p hsa-miR-26a-1-3p hsa-miR-644a hsa-miR-421 hsa-miR-3155a hsa-miR-646 hsa-miR-362-3p hsa-miR-329-3p hsa-miR-645
